Enlarged tectum
Homo sapiens, Human Phenotype Ontology gene annotations

Increasaed size of the tectum, which is the region of the midbrain posterior to the cerebral aqueduct of Sylvius. The midbrain is the most superior portion of the brainstem.

Identifier: HP:0034405
Synonyms: Thick tectum
Parent terms: is a Abnormal brainstem morphology

Genes with this phenotype in their diseases (1):
- MACF1 (microtubule actin crosslinking factor 1): lissencephaly 9 with complex brainstem malformation (OMIM:618325, 1/9)
